Disease: Angelman syndrome
Species: Caenorhabditis elegans
Database: Alliance of Genome Resources disease annotations
Description: A syndrome that is characterized by delayed development, intellectual disability, severe speech impairment, and problems with movement and balance.
Identifier: DOID:1932
Synonyms: AS; happy puppet syndrome; puppet children; puppetlike syndrome; UBE3A-RELATED CONDITION
Parent terms: is a chromosomal disease; is a syndrome; is a movement disease; is a Multiple Abnormalities
Evidence codes: IEA electronic annotation

Associated genes (2):
- Y47G6A.31 (RING-type domain-containing protein): marker via orthology, IEA based on RNF4 (Hsa)
- snr-2 (putative small nuclear ribonucleoprotein-associated protein B): implicated via orthology, IEA based on Snrpn (Mmu)
